negative regulation of cellular response to vascular endothelial growth factor stimulus
Homo sapiens, Gene Ontology annotations

Any process that stops, prevents or reduces the frequency, rate or extent of cellular response to vascular endothelial growth factor stimulus.

Identifier: GO:1902548
Synonyms: down regulation of cellular response to vascular endothelial growth factor; down regulation of cellular response to vascular endothelial growth factor stimulus; down regulation of cellular response to VEGF; down-regulation of cellular response to vascular endothelial growth factor; down-regulation of cellular response to vascular endothelial growth factor stimulus; down-regulation of cellular response to VEGF
Parent terms: is a negative regulation of cellular response to growth factor stimulus; is a regulation of cellular response to vascular endothelial growth factor stimulus
Regulates: negatively regulates cellular response to vascular endothelial growth factor stimulus
Child terms with annotated genes: negative regulation of vascular endothelial growth factor signaling pathway (17)
Aspect: biological process
Evidence codes: IDA direct assay

Genes annotated directly (2):
- ADAMTS12 (ADAM metallopeptidase with thrombospondin type 1 motif 12): involved in, IDA PMID:17895370
- ATP2B4 (ATPase plasma membrane Ca2+ transporting 4): involved in, IDA (occurs in endothelial cell of umbilical vein) PMID:25147342

Further genes annotated to more specific terms (17):
- DCN (decorin)
- SPRY2 (sprouty RTK signaling antagonist 2)
- EMILIN1 (elastin microfibril interfacer 1)
- MIR16-1 (microRNA 16-1)
- MIR199A1 (microRNA 199a-1)
- SEMA6A (semaphorin 6A)
- PIK3CB (phosphatidylinositol-4,5-bisphosphate 3-kinase catalytic subunit beta)
- NR2F2 (nuclear receptor subfamily 2 group F member 2)
- MIR424 (microRNA 424)
- ANGPT1 (angiopoietin 1)
- MIR342 (microRNA 342)
- DAB2IP (DAB2 interacting protein)
- CADM4 (cell adhesion molecule 4)
- IL12B (interleukin 12B)
- HRG (histidine rich glycoprotein)
- IL12A (interleukin 12A)
- MIR329-1 (microRNA 329-1)
